Organism: Homo sapiens
Source: Enrichr library Rummagene signatures
Set type: gene sets mined from supplementary tables of open-access papers
Resource: https://rummagene.com/

Labelled up (17):
KIF20A, UCHL1, TPX2, VSNL1, TMSB10, KIF23, CENPE, PTDSS1, B3GNT5, CORO1C, ASPM, MCM3, CDCA2, BCL11A, PSMD11, SOX11, TRIP13

Gene set: PMC3672751-bcr3403-S9.XLS-up In 3 datasets-B Genes Upregulated In Basal Tumours In At Least 3 Datasets
Study: PMC3672751
